Organism: Homo sapiens
Source: DisGeNET, all sources
Class: Disease or Syndrome

Score 0.3 or more (1):
TGFB1

Score 0.1 to 0.3 (7):
- AGER (advanced glycosylation end-product specific receptor)
- ACE (angiotensin I converting enzyme)
- DNMT1 (DNA methyltransferase 1)
- F3 (coagulation factor III, tissue factor)
- F5 (coagulation factor V)
- F10 (coagulation factor X)
- TNFAIP6 (TNF alpha induced protein 6)

Score below 0.1, mostly text-mined (96):
VEGFA, CCN2, CTNNB1, FN1, IL1B, SMAD3, ACTB, STS, MMP2, SERPINE1, SMN1, SMN2, STAT3, MAP3K7, TLR2, NR2C2, POSTN, NLRP3, MIR200A, MIR21, PARP1, AGT, AGTR1, AIF1, ANGPT2,
AQP3, ATM, BMP7, CRK, MAPK14, CX3CR1, CYP11B2, ATN1, EGFR, EZH2, FGF10, FUT1, GFER, HDAC1, HIF1A, JAK2, LEP, LOX, SMAD2, MMP9, MAPK1, MAPK3, PTN, CCL2, CCL17,
CCL18, CX3CL1, CXCL12, SNAI1, SOAT1, SYK, ZEB1, THBS1, TIMP2, TLR4, VEGFC, WNT1, WNT2, XBP1, CXCR4, AIMP2, DOK2, CLDN2, SLC33A1, ADIPOQ, GRAP2, HDAC6, ATP6AP2, AHSA1, MMRN1,
RNF19A, TSKU, POLDIP2, C5AR2, PYCARD, POLE3, WNT4, SETD7, MUC16, MIR145, MIR17, MIR296, MIR29B1, MIR29B2, MIR30A, MIR302C, RUMY2, RUMY1, PGR-AS1, PERCC1, H3P11

Disease: Peritoneal Fibrosis
UMLS: C0521607
